Organism: Homo sapiens
Source: Harmonizome dataset GO Biological Process Annotations
Set type: biological process
Association: gene-biological process associations from curated gene annotations
Measurement: association by literature curation

Genes (20):
GLI3, FOXP3, ITCH, CD300A, SOCS5, BTLA, VSIR, SHH, XCL1, JAK3, IL4, IL4R, BCL6, LILRB1, RC3H1, TNFRSF14, CBLB, TNFSF4, IHH, HLX

Gene set: negative regulation of alpha-beta t cell activation
Any process that stops, prevents, or reduces the frequency, rate or extent of alpha-beta T cell activation. (Gene Ontology, GO_0046636)
Link: http://amigo.geneontology.org/amigo/term/GO:0046636
